Hcfc1 (host cell factor C1) (part 2 of 4)
Mus musculus, TFLink, small- and large-scale evidence

Targets, continued:
Efna4, Efna5, Efnb1, Efr3a, Efr3b, Eftud2, Egf, Egln1, Egln2, Egr1, Egr2, Egr3, Ehbp1, Ehbp1l1, Ehd1, Ehd3, Ehd4, Ehmt1, Ehmt2, Ei24, Eid1, Eid2, Eid2b, Eif1, Eif1a,
Eif1ad, Eif1ax, Eif1b, Eif2a, Eif2ak1, Eif2ak2, Eif2ak3, Eif2ak4, Eif2b1, Eif2b2, Eif2b3, Eif2b4, Eif2b5, Eif2d, Eif2s1, Eif2s2, Eif2s3x, Eif2s3y, Eif3a, Eif3b, Eif3c, Eif3d, Eif3e, Eif3f, Eif3g,
Eif3h, Eif3i, Eif3j1, Eif3j2, Eif3k, Eif3l, Eif3m, Eif4a1, Eif4a2, Eif4a3, Eif4b, Eif4e, Eif4e2, Eif4e3, Eif4ebp2, Eif4enif1, Eif4g1, Eif4g2, Eif4g3, Eif4h, Eif5, Eif5a, Eif5a2, Eif5b, Eif6,
Eipr1, Elac1, Elac2, Elapor2, Elavl1, Elavl2, Elavl3, Elavl4, Elf1, Elf2, Elf3, Elf4, Elfn2, Elk1, Elk4, Ell, Ell2, Elmo1, Elmo2, Elmo3, Elmod2, Elmod3, Eloa, Elob, Eloc,
Elof1, Elovl1, Elovl2, Elovl4, Elovl5, Elovl6, Elovl7, Elp1, Elp2, Elp3, Elp4, Elp5, Elp6, Emc1, Emc10, Emc2, Emc3, Emc4, Emc6, Emc7, Emc8, Emc9, Emd, Eme1, Eme2,
Emg1, Emid1, Emilin1, Eml1, Eml2, Eml3, Eml4, Eml5, Eml6, Emp2, Emp3, Emsy, Enah, Enc1, Endod1, Endog, Endov, Engase, Enkd1, Enkur, Eno1, Eno2, Eno4, Enoph1, Enox1,
Enox2, Enpp1, Enpp4, Enpp5, Ensa, Entpd1, Entpd5, Entpd6, Entpd7, Entr1, Entrep3, Eny2, Eogt, Ep300, Ep400, Epas1, Epb41, Epb41l1, Epb41l2, Epb41l4b, Epb41l5, Epc1, Epc2, Epg5, Epha1,
Epha2, Epha6, Epha7, Ephb4, Ephb6, Epm2a, Epm2aip1, Epn1, Epn2, Epo, Epop, Epor, Eprs1, Eps15, Eps15l1, Eps8, Eral1, Erap1, Erbb3, Erbin, Erc1, Erc2, Ercc1, Ercc2, Ercc3,
Ercc4, Ercc5, Ercc6l, Ercc6l2, Ercc8, Erfe, Erg28, Ergic1, Ergic2, Ergic3, Erh, Eri1, Eri2, Eri3, Erich1, Erlec1, Erlin1, Erlin2, Ermp1, Ern1, Ero1a, Ero1b, Erp29, Erp44, Errfi1,
Erv3, Esco1, Esco2, Esd, Esf1, Espl1, Espn, Espnl, Esr1, Esrp1, Esrp2, Esrra, Esrrb, Esrrg, Ess2, Esyt1, Esyt2, Esyt3, Etaa1, Etf1, Etfa, Etfb, Etfbkmt, Etfdh, Etfrf1,
Etl4, Etnk1, Ets1, Ets2, Etv1, Etv3, Etv4, Etv5, Etv6, Eva1c, Evc2, Evi2a, Evi2b, Evi5, Evi5l, Evpl, Ewsr1, Exd1, Exd2, Exo1, Exo5, Exoc1, Exoc2, Exoc3, Exoc4,
Exoc5, Exoc6, Exoc6b, Exoc7, Exoc8, Exog, Exosc1, Exosc10, Exosc2, Exosc3, Exosc4, Exosc5, Exosc7, Exosc8, Exosc9, Ext1, Ext2, Extl2, Extl3, Eya1, Eya3, Ezh1, Ezh2, Ezr, F10,
F8, F8a, Fa2h, Faah, Faap100, Faap20, Faap24, Fabp5, Fadd, Fads1, Fads2, Fads3, Faf1, Faf2, Fah, Fahd1, Fahd2a, Faim, Fam110a, Fam111a, Fam114a1, Fam114a2, Fam117a, Fam117b, Fam120a,
Fam120b, Fam120c, Fam124a, Fam124b, Fam131a, Fam131b, Fam131c, Fam133b, Fam135a, Fam13b, Fam149b, Fam151b, Fam161a, Fam161b, Fam162a, Fam163b, Fam167a, Fam168a, Fam168b, Fam171a1, Fam171a2, Fam171b, Fam174a, Fam174c, Fam185a,
Fam187b, Fam193a, Fam193b, Fam199x, Fam204a, Fam20b, Fam20c, Fam216a, Fam219a, Fam219b, Fam220a, Fam221a, Fam221b, Fam222a, Fam222b, Fam227a, Fam227b, Fam229b, Fam234a, Fam234b, Fam241a, Fam241b, Fam32a, Fam3a, Fam3b,
Fam3c, Fam43a, Fam50a, Fam53a, Fam53b, Fam53c, Fam72a, Fam76a, Fam76b, Fam78a, Fam89b, Fam8a1, Fam90a1b, Fam91a1, Fam98a, Fam98b, Fam98c, Fan1, Fanca, Fancc, Fancd2, Fance, Fancf, Fancg, Fanci,
Fancl, Fancm, Fank1, Far1, Farp1, Farp2, Fars2, Farsa, Farsb, Fas, Fasn, Fastk, Fastkd1, Fastkd2, Fastkd3, Fastkd5, Fat1, Fau, Faxc, Fbf1, Fbh1, Fbl, Fblim1, Fbln7, Fbn2,
Fbrsl1, Fbxl12, Fbxl13, Fbxl14, Fbxl16, Fbxl17, Fbxl18, Fbxl19, Fbxl2, Fbxl20, Fbxl21, Fbxl3, Fbxl4, Fbxl5, Fbxl6, Fbxl7, Fbxl8, Fbxl9, Fbxo10, Fbxo11, Fbxo2, Fbxo21, Fbxo22, Fbxo24, Fbxo25,
Fbxo28, Fbxo3, Fbxo30, Fbxo31, Fbxo32, Fbxo33, Fbxo34, Fbxo36, Fbxo38, Fbxo4, Fbxo41, Fbxo42, Fbxo43, Fbxo44, Fbxo45, Fbxo46, Fbxo47, Fbxo48, Fbxo5, Fbxo6, Fbxo7, Fbxo8, Fbxo9, Fbxw10, Fbxw11,
Fbxw17, Fbxw2, Fbxw4, Fbxw5, Fbxw7, Fbxw8, Fbxw9, Fcer1g, Fcf1, Fcgr4, Fcho1, Fcho2, Fchsd1, Fchsd2, Fcor, Fcrl2, Fcrl5, Fcsk, Fdft1, Fdps, Fdx1, Fdx2, Fdxacb1, Fdxr, Fech,
Fem1a, Fem1b, Fem1c, Fen1, Fer1l4, Fermt2, Fermt3, Ferry3, Fetub, Fgd1, Fgd2, Fgd3, Fgd5, Fgd6, Fgf11, Fgf15, Fgf18, Fgf20, Fgf22, Fgf5, Fgf9, Fgfr1, Fgfr1op2, Fgfr2, Fgfr3,
Fgfrl1, Fggy, Fh1, Fhad1, Fhdc1, Fhip1b, Fhip2a, Fhip2b, Fhit, Fhl3, Fhl4, Fhod1, Fhod3, Fibp, Ficd, Fig4, Fign, Fignl1, Filip1l, Fimp1, Fip1l1, Fis1, Fitm2, Fiz1, Fkbp14,
Fkbp15, Fkbp1a, Fkbp1b, Fkbp2, Fkbp3, Fkbp4, Fkbp5, Fkbp7, Fkbp8, Fkbp9, Fkbpl, Fktn, Flad1, Flcn, Flii, Flna, Flnc, Flot1, Flot2, Flrt3, Flt3l, Flvcr1, Flywch1, Fmc1, Fmn1,
Fmn2, Fmnl2, Fmnl3, Fmo5, Fmr1, Fn1, Fn3k, Fn3krp, Fnbp1, Fnbp1l, Fnbp4, Fndc10, Fndc11, Fndc3a, Fndc3b, Fndc7, Fnip1, Fnip2, Fnta, Fntb, Focad, Folr1, Fos, Fosb, Fosl2,
Foxa2, Foxa3, Foxc2, Foxd2, Foxf1, Foxj1, Foxj2, Foxj3, Foxk1, Foxk2, Foxm1, Foxn2, Foxn3, Foxo1, Foxo3, Foxo4, Foxo6, Foxp1, Foxp2, Foxp4, Foxq1, Foxred1, Foxred2, Foxs1, Fpgs,
Fpgt, Fra10ac1, Fras1, Frat1, Frat2, Frg1, Frg2f1, Frmd4a, Frmd4b, Frmd5, Frmd6, Frmd8, Frs2, Frs3, Fry, Fryl, Fscn1, Fsd1, Fsd1l, Fstl1, Fstl3, Fth1, Ftl1, Fto, Ftsj1,
Ftsj3, Fubp1, Fubp3, Fuca1, Fuca2, Fundc1, Fundc2, Furin, Fus, Fut10, Fut7, Fut8, Fuz, Fv1, Fxn, Fxr1, Fxr2, Fyb1, Fyco1, Fyn, Fyttd1, Fzd1, Fzd10, Fzd2, Fzd3,
Fzd4, Fzd5, Fzd6, Fzd7, Fzd9, Fzr1, G2e3, G3bp1, G3bp2, G430095P16Rik, G6pc3, G6pdx, Gaa, Gab1, Gabarap, Gabarapl2, Gabbr1, Gabpa, Gabpb1, Gabpb2, Gabra2, Gabrb3, Gadd45a, Gadd45b, Gadd45g,
Gak, Galc, Gale, Galk1, Galk2, Galm, Galns, Galnt1, Galnt10, Galnt11, Galnt12, Galnt13, Galnt17, Galnt2, Galnt4, Galnt6, Galr2, Galr3, Galt, Gamt, Gan, Ganab, Ganc, Gapdh, Gapt,
Gapvd1, Gar1, Garin1a, Garin5a, Garin5b, Garnl3, Garre1, Gars1, Gart, Gas1, Gas2, Gas2l1, Gas2l3, Gas7, Gata1, Gata2, Gata4, Gata5, Gata6, Gatad1, Gatad2a, Gatad2b, Gatb, Gatc, Gatd1,
Gatd3a, Gba1, Gba2, Gbe1, Gbf1, Gbp2, Gbp5, Gbp6, Gbp7, Gbp8, Gbp9, Gca, Gcat, Gcc1, Gcc2, Gcdh, Gcfc2, Gch1, Gclc, Gclm, Gcn1, Gcnt1, Gcnt2, Gda, Gdap1,
Gdap1l1, Gdap2, Gde1, Gdf1, Gdf10, Gdf11, Gdf6, Gdf9, Gdi1, Gdi2, Gdpd1, Gdpd5, Gdpgp1, Gem, Gemin2, Gemin4, Gemin5, Gemin6, Gemin7, Gemin8, Gen1, Get1, Get3, Get4, Gfer,
Gfm1, Gfm2, Gfod1, Gfod2, Gfpt1, Gfpt2, Gfra4, Gfus, Gga1, Gga2, Gga3, Ggact, Ggct, Ggcx, Ggh, Ggn, Ggnbp1, Ggnbp2, Ggps1, Ggt1, Ggt7, Ggta1, Ghdc, Ghitm, Ghr,
Gid4, Gid8, Gigyf2, Gimap1, Gimap5, Gimap6, Gimap9, Gin1, Ginm1, Gins1, Gins2, Gins3, Gins4, Gipc1, Gipc2, Git1, Git2, Gja1, Gja3, Gja4, Gjb2, Gjb6, Gjd2, Gk, Gk5,
Gkap1, Gla, Glb1, Glb1l, Glcci1, Glce, Gle1, Glg1, Gli1, Gli2, Glipr1, Glipr2, Glis1, Glis2, Glis3, Glmn, Glmp, Glo1, Glod4, Glp1r, Glra1, Glrp1, Glrx, Glrx2, Glrx3,
Glrx5, Gls, Gls2, Glt8d1, Gltp, Glud1, Glul, Glyr1, Gm10032, Gm10190, Gm10300, Gm10306, Gm10382, Gm10384, Gm10642, Gm10643, Gm10644, Gm10645, Gm10699, Gm10715, Gm10717, Gm10719, Gm10720, Gm10722, Gm10762,
Gm10778, Gm10801, Gm10840, Gm10941, Gm10961, Gm11042, Gm11146, Gm11168, Gm11175, Gm12258, Gm14137, Gm14322, Gm14325, Gm14326, Gm14401, Gm14410, Gm14418, Gm14443, Gm14444, Gm14548, Gm16253, Gm17324, Gm20390, Gm20422, Gm20431,
Gm20441, Gm20449, Gm20458, Gm20479, Gm20503, Gm20517, Gm20518, Gm20521, Gm20537, Gm20661, Gm20695, Gm20696, Gm20708, Gm20715, Gm21738, Gm21974, Gm21981, Gm21985, Gm21992, Gm26920, Gm26938, Gm26965, Gm27021, Gm27029, Gm28036,
Gm28041, Gm28042, Gm28043, Gm28044, Gm28047, Gm28051, Gm28557, Gm28778, Gm29094, Gm29394, Gm29427, Gm29609, Gm2a, Gm3336, Gm3411, Gm3604, Gm3625, Gm37988, Gm42688, Gm42878, Gm42957, Gm43302, Gm43552, Gm43720, Gm43738,
Gm44503, Gm49342, Gm49486, Gm5113, Gm5150, Gm527, Gm5444, Gm5447, Gm5464, Gm5468, Gm5475, Gm5617, Gm6034, Gm6658, Gm6899, Gm7008, Gm815, Gm9776, Gm9903, Gm9925, Gm9936, Gm9945, Gm9949, Gm9955, Gm9958,
Gm9978, Gmcl1, Gmds, Gmeb1, Gmeb2, Gmfb, Gmfg, Gmip, Gmnn, Gmppa, Gmppb, Gmpr, Gmpr2, Gmps, Gna11, Gna12, Gna13, Gna14, Gna15, Gnai2, Gnai3, Gnaq, Gnas, Gnat2, Gnaz,
Gnb1, Gnb1l, Gnb2, Gne, Gng10, Gng12, Gng5, Gng7, Gngt2, Gnl1, Gnl2, Gnl3, Gnl3l, Gnmt, Gnpat, Gnpda1, Gnpda2, Gnpnat1, Gnptab, Gnptg, Gns, Golga1, Golga2, Golga3, Golga4,
Golga5, Golga7, Golgb1, Golim4, Golm1, Golm2, Golph3, Golph3l, Golt1a, Golt1b, Gon4l, Gon7, Gopc, Gorab, Gorasp1, Gorasp2, Gosr1, Gosr2, Got1, Got2, Gp5, Gpaa1, Gpalpp1, Gpam, Gpank1,
Gpat3, Gpat4, Gpatch1, Gpatch11, Gpatch2, Gpatch2l, Gpatch3, Gpatch4, Gpatch8, Gpbp1, Gpbp1l1, Gpc1, Gpc2, Gpc3, Gpcpd1, Gpd1l, Gpd2, Gphn, Gphr, Gpi1, Gpkow, Gpn1, Gpn2, Gpn3, Gpr107,
Gpr108, Gpr12, Gpr132, Gpr137, Gpr137c, Gpr141, Gpr146, Gpr155, Gpr160, Gpr162, Gpr176, Gpr180, Gpr19, Gpr3, Gpr35, Gpr39, Gpr65, Gpr75, Gpr85, Gprasp1, Gprasp3, Gprc5c, Gps1, Gps2, Gpsm1,
Gpsm2, Gpsm3, Gpt2, Gpx1, Gpx4, Gramd1a, Gramd1c, Grap, Grb14, Grb2, Grcc10, Greb1, Greb1l, Grep1, Grhl1, Grhpr, Grid2, Grik4, Grin2a, Grin2c, Grina, Grip2, Grk2, Grk4, Grk5,
Grk6, Grm8, Grn, Grpel1, Grpel2, Grsf1, Grtp1, Grwd1, Gsap, Gsdmd, Gse1, Gsk3a, Gsk3b, Gskip, Gsn, Gspt1, Gspt2, Gsr, Gss, Gsta4, Gstcd, Gstm1, Gstm4, Gsto1, Gsto2,
Gstp1, Gstp3, Gstt2, Gstt3, Gstz1, Gtf2a1, Gtf2a2, Gtf2b, Gtf2e1, Gtf2e2, Gtf2f1, Gtf2f2, Gtf2h1, Gtf2h2, Gtf2h3, Gtf2h4, Gtf2h5, Gtf2i, Gtf2ird1, Gtf2ird2, Gtf3a, Gtf3c1, Gtf3c2, Gtf3c3, Gtf3c4,
Gtf3c5, Gtf3c6, Gtpbp1, Gtpbp10, Gtpbp2, Gtpbp3, Gtpbp4, Gtpbp6, Gtpbp8, Gtse1, Gucd1, Gucy1a2, Guf1, Guk1, Gusb, Gxylt1, Gxylt2, Gyg1, Gypa, Gypc, Gys1, Gzf1, H13, H1f0, H1f1,
H1f10, H1f2, H1f3, H1f4, H1f5, H1f8, H2-D1, H2-DMb2, H2-Eb2, H2-K1, H2-Q10, H2-Q6, H2-Q7, H2-T22, H2-T24, H2ac10, H2ac11, H2ac12, H2ac13, H2ac15, H2ac18, H2ac20, H2ac22, H2ac23, H2ac25,
H2ac4, H2ac6, H2ac7, H2ac8, H2aj, H2ax, H2az1, H2az2, H2bc12, H2bc14, H2bc18, H2bc21, H2bc3, H2bc4, H2bc7, H2bc9, H3-3a, H3c1, H3c2, H4c1, H60b, H6pd, Habp4, Hacd2, Hacd3,
Hacd4, Hace1, Hacl1, Hacl2, Hadha, Hadhb, Hagh, Haghl, Hal, Hap1, Harbi1, Hars1, Hars2, Has3, Haspin, Hat1, Haus1, Haus2, Haus3, Haus4, Haus5, Haus6, Haus7, Haus8, Hax1,
Hbegf, Hbp1, Hbs1l, Hcar1, Hccs, Hcfc1, Hcfc1r1, Hcfc2, Hcls1, Hcn1, Hcn3, Hcn4, Hcrtr1, Hdac1, Hdac10, Hdac11, Hdac4, Hdac5, Hdac6, Hdac7, Hdac8, Hdc, Hddc3, Hdgf, Hdgfl2,
Hdhd2, Hdhd3, Hdhd5, Hdlbp, Heatr1, Heatr3, Heatr5a, Heatr5b, Heatr6, Heca, Hectd1, Hectd2, Hectd3, Hectd4, Hecw2, Heg1, Helb, Hells, Helq, Helz, Helz2, Hemgn, Hemk1, Hemk2, Henmt1,
Hepacam2, Herc1, Herc2, Herc4, Herpud1, Herpud2, Hes1, Hes6, Hexa, Hexb, Hexd, Hexim1, Hexim2, Hey2, Heyl, Hfe, Hgf, Hgfac, Hgh1, Hgs, Hgsnat, Hhat, Hhex, Hibadh, Hibch,
Hic1, Hic2, Hid1, Hif1a, Hif1an, Hif3a, Higd1a, Higd2a, Hikeshi, Hilpda, Hinfp, Hint1, Hint2, Hint3, Hip1, Hip1r, Hipk1, Hipk2, Hipk3, Hira, Hirip3, Hist1h2ap, Hivep1, Hivep2, Hivep3,
Hjurp, Hk1, Hk2, Hlcs, Hlf, Hltf, Hlx, Hmbox1, Hmbs, Hmces, Hmcn2, Hmg20a, Hmg20b, Hmga1, Hmgb1, Hmgb2, Hmgb3, Hmgcl, Hmgcll1, Hmgcr, Hmgcs1, Hmgn1, Hmgn2, Hmgn3, Hmgn5,
Hmgxb3, Hmgxb4, Hmmr, Hmox1, Hmox2, Hmx1, Hmx2, Hmx3, Hnf1b, Hnmt, Hnrnpa0, Hnrnpa1, Hnrnpa2b1, Hnrnpa3, Hnrnpab, Hnrnpc, Hnrnpd, Hnrnpdl, Hnrnpf, Hnrnph1, Hnrnph2, Hnrnph3, Hnrnpk, Hnrnpl, Hnrnpll,
Hnrnpm, Hnrnpr, Hnrnpu, Hnrnpul1, Hnrnpul2, Hoga1, Homer1, Homer3, Homez, Hook1, Hook2, Hook3, Hormad2, Hoxa1, Hoxa10, Hoxa5, Hoxa6, Hoxa7, Hoxb13, Hoxc10, Hoxc4, Hoxc5, Hoxc8, Hoxc9, Hoxd1,
Hoxd13, Hoxd8, Hp1bp3, Hpcal1, Hpf1, Hpgd, Hpgds, Hps3, Hps4, Hps5, Hps6, Hras, Hrh1, Hrob, Hs1bp3, Hs2st1, Hs3st2, Hs3st3b1, Hs3st4, Hs6st1, Hsbp1, Hscb, Hsd11b2, Hsd17b10, Hsd17b11,
Hsd17b12, Hsd17b14, Hsd17b4, Hsd17b7, Hsd17b8, Hsd3b7, Hsdl1, Hsdl2, Hsf1, Hsf2, Hsf4, Hsf5, Hsp90aa1, Hsp90ab1, Hsp90b1, Hspa13, Hspa14, Hspa1a, Hspa1b, Hspa1l, Hspa2, Hspa4, Hspa4l, Hspa5, Hspa8,
Hspa9, Hspb6, Hspb9, Hspbap1, Hspbp1, Hspd1, Hspe1, Hspg2, Hsph1, Htatip2, Htatsf1, Htr1a, Htr1d, Htr5a, Htra1, Htra2, Hus1, Hus1b, Huwe1, Hvcn1, Hyal1, Hyal2, Hyal3, Hycc1, Hycc2,
Hydin, Hyi, Hyls1, Hyou1, Hypk, Iah1, Iars1, Iars2, Iba57, Ibtk, Ica1, Ica1l, Icam1, Icam2, Icam4, Ice1, Ice2, Icmt, Id1, Id2, Id3, Idh1, Idh3a, Idh3b, Idh3g,
Idi1, Idnk, Ids, Idua, Ier2, Ier3, Ier3ip1, Ier5, Iffo1, Iffo2, Ifi205, Ifi206, Ifi209, Ifi27, Ifi35, Ifi47, Ifih1, Ifit1bl1, Ifit2, Ifitm2, Ifitm3, Ifnar1, Ifnar2, Ifngr1, Ifngr2,
Ifrd1, Ifrd2, Ift122, Ift140, Ift172, Ift20, Ift22, Ift25, Ift27, Ift38, Ift43, Ift46, Ift52, Ift54, Ift56, Ift57, Ift70a1, Ift70b, Ift74, Ift80, Ift81, Ift88, Iftap, Igbp1, Igf1r,
Igf2bp2, Igf2r, Igfals, Igfbp2, Igfbp4, Igfbpl1, Ighmbp2, Igsf10, Igsf11, Igsf3, Igsf8, Igsf9, Igtp, Ihh, Iigp1, Ik, Ikbip, Ikbkb, Ikbke, Ikbkg, Ikzf2, Ikzf5, Il11, Il15, Il15ra,
Il16, Il17ra, Il17rb, Il1r1, Il1rap, Il1rn, Il21r, Il27, Il27ra, Il2rg, Il3ra, Il4, Il4i1, Il4ra, Il6, Il6ra, Il6st, Ilf2, Ilf3, Ilk, Ilkap, Ilrun, Immp1l, Immt, Imp3,
Imp4, Impa1, Impact, Impdh1, Impdh2, Inafm1, Inafm2, Inava, Inca1, Incenp, Inf2, Ing1, Ing2, Ing3, Ing4, Ing5, Inhba, Inhca, Inip, Inka1, Inmt, Ino80, Ino80b, Ino80c, Ino80d,
Ino80e, Inpp1, Inpp4a, Inpp4b, Inpp5a, Inpp5b, Inpp5d, Inpp5e, Inpp5f, Inpp5k, Inppl1, Insig1, Insig2, Insl6, Insr, Insyn1, Ints1, Ints10, Ints11, Ints12, Ints13, Ints14, Ints2, Ints3, Ints4,
Ints5, Ints6, Ints6l, Ints7, Ints8, Ints9, Intu, Invs, Ip6k1, Ip6k2, Ipmk, Ipo11, Ipo13, Ipo4, Ipo5, Ipo7, Ipo8, Ipo9, Ipp, Ippk, Iqank1, Iqcb1, Iqcc, Iqce, Iqcg,
Iqch, Iqck, Iqgap1, Iqgap3, Iqsec1, Irag2, Irak1, Irak1bp1, Irak2, Irak3, Irak4, Ireb2, Irf1, Irf2, Irf2bp1, Irf2bp2, Irf2bpl, Irf3, Irf4, Irf5, Irf7, Irf8, Irf9, Irgm1, Irgm2,
Irgq, Irs2, Irx2, Isca1, Isca2, Iscu, Isg20, Isg20l2, Isl2, Islr2, Ism2, Isoc2a, Isoc2b, Ist1, Isy1, Isyna1, Itch, Itfg1, Itga2, Itga2b, Itga3, Itga4, Itga5, Itga6, Itga9,
Itgal, Itgav, Itgb1, Itgb1bp1, Itgb1bp2, Itgb2, Itgb3, Itgb3bp, Itgb4, Itgb5, Itgb7, Itm2b, Itm2c, Itpa, Itpk1, Itpka, Itpkb, Itpkc, Itpr1, Itpr3, Itprid2, Itprip, Itpripl1, Itpripl2, Itsn1,
Itsn2, Ivd, Ivns1abp, Iws1, Izumo1, Izumo4, Jade1, Jade2, Jade3, Jag1, Jagn1, Jak1, Jak2, Jak3, Jam2, Jarid2, Jazf1, Jdp2, Jkamp, Jmjd1c, Jmjd4, Jmjd6, Jmjd7, Jmjd8, Jmy,
Josd1, Josd2, Jph1, Jpt1, Jpt2, Jrkl, Jtb, Jun, Junb, Jund, Kank1, Kank2, Kank4, Kansl1, Kansl1l, Kansl2, Kansl3, Kantr, Kars1, Kat14, Kat2a, Kat2b, Kat5, Kat6a, Kat6b,
Kat7, Kat8, Katna1, Katnal1, Katnal2, Katnb1, Katnbl1, Katnip, Kazald1, Kbtbd11, Kbtbd2, Kbtbd3, Kbtbd4, Kbtbd6, Kbtbd7, Kbtbd8, Kcna3, Kcna7, Kcnab2, Kcnab3, Kcnb1, Kcnb2, Kcnc2, Kcnc4, Kcnd2,
Kcnd3, Kcng2, Kcng3, Kcnh1, Kcnh2, Kcnh3, Kcnh4, Kcnh6, Kcnh8, Kcnj10, Kcnj11, Kcnj12, Kcnj4, Kcnj8, Kcnk5, Kcnk6, Kcnk9, Kcnma1, Kcnmb4, Kcnn1, Kcnn2, Kcnn3, Kcnq1, Kcnq3, Kcnq4,
Kcns3, Kcnt1, Kcp, Kctd1, Kctd10, Kctd11, Kctd12, Kctd13, Kctd15, Kctd17, Kctd18, Kctd19, Kctd2, Kctd20, Kctd21, Kctd3, Kctd5, Kctd6, Kctd7, Kctd9, Kdelr1, Kdelr2, Kdelr3, Kdf1, Kdg4,
Kdm1a, Kdm1b, Kdm2b, Kdm3a, Kdm3b, Kdm4a, Kdm4b, Kdm4d, Kdm5a, Kdm5b, Kdm5c, Kdm6a, Kdm6b, Kdm7a, Kdm8, Kdsr, Keap1, Kel, Khdc4, Khdrbs1, Khk, Khnyn, Khsrp, Kiaa0100, Kiaa0895,
Kiaa1522, Kidins220, Kif11, Kif13a, Kif13b, Kif14, Kif15, Kif16b, Kif17, Kif18a, Kif18b, Kif1b, Kif1c, Kif20a, Kif20b, Kif21b, Kif22, Kif23, Kif24, Kif26a, Kif2a, Kif2c, Kif3a, Kif3b, Kif3c,
Kif5b, Kif5c, Kif7, Kif9, Kifap3, Kifbp, Kifc1, Kifc2, Kifc5b, Kin, Kiss1, Kiss1r, Kiz, Kl, Klc1, Klc2, Klc3, Klf10, Klf11, Klf13, Klf16, Klf2, Klf3, Klf4, Klf5,
Klf7, Klf9, Klhdc1, Klhdc10, Klhdc2, Klhdc3, Klhdc4, Klhdc8b, Klhdc9, Klhl10, Klhl11, Klhl12, Klhl15, Klhl17, Klhl18, Klhl2, Klhl20, Klhl21, Klhl22, Klhl23, Klhl24, Klhl25, Klhl26, Klhl28, Klhl35,
Klhl36, Klhl42, Klhl6, Klhl7, Klhl8, Klhl9, Klk1b11, Klra2, Kmt2a, Kmt2b, Kmt2d, Kmt2e, Kmt5a, Kmt5b, Kmt5c, Kndc1, Knl1, Knop1, Knstrn, Kntc1, Kpna1, Kpna2, Kpna3, Kpna4, Kpna6,
Kpna7, Kpnb1, Kptn, Krabd3, Kras, Krcc1, Kremen2, Kri1, Krit1, Krr1, Krt222, Krt88, Krtcap2, Krtcap3, Ksr1, Ksr2, Kti12, Ktn1, Kxd1, Kyat1, Kyat3, L2hgdh, L3hypdh, L3mbtl2, Lacc1,
Lactb, Lactb2, Lage3, Lair1, Lama1, Lama5, Lamb2, Lamb3, Lamc1, Lamp1, Lamp2, Lamtor1, Lamtor2, Lamtor3, Lamtor4, Lamtor5, Lancl1, Lancl2, Lap3, Laptm4b, Laptm5, Large1, Large2, Larp1, Larp1b,
Larp4, Larp4b, Larp7, Lars1, Lars2, Las1l, Lasp1, Lat2, Lats1, Lats2, Lax1, Lbh, Lbhd1, Lbr, Lbx1, Lca5, Lca5l, Lck, Lclat1, Lcmt1, Lcmt2, Lcor, Lcorl, Lcp1, Lcp2,
Ldah, Ldb1, Ldha, Ldlr, Ldlrad3, Ldlrad4, Ldlrap1, Lefty1, Lekr1, Lemd1, Lemd2, Lemd3, Leng8, Leo1, Leprot, Letm1, Letm2, Letmd1, Lfng, Lgals1, Lgals3, Lgals3bp, Lgals7, Lgals8, Lgals9,
Lgalsl, Lgi4, Lgmn, Lgr4, Lgr5, Lgr6, Lhfpl2, Lhfpl5, Lhfpl7, Lhpp, Lhx2, Lhx4, Lhx9, Lias, Liat1, Lif, Lig1, Lig3, Lig4, Lima1, Limch1, Limd1, Limd2, Lime1, Limk1,
Limk2, Lims1, Lin28a, Lin37, Lin52, Lin54, Lin7b, Lin7c, Lin9, Lingo1, Lingo3, Lins1, Lipa, Lipe, Lipn, Lipt1, Lipt2, Litaf, Lix1l, Llgl1, Llgl2, Llph, Lman1, Lman2, Lman2l,
Lmbr1, Lmbr1l, Lmbrd1, Lmbrd2, Lmf1, Lmf2, Lmln, Lmna, Lmnb1, Lmnb2, Lmo2, Lmo4, Lmo7, Lmtk2, Lmtk3, Lnpep, Lnpk, Lnx2, Lonp1, Lonp2, Lonrf1, Lonrf3, Loxl1, Loxl3, Loxl4,
Lpar1, Lpar2, Lpar3, Lpar5, Lpcat1, Lpcat2, Lpcat3, Lpcat4, Lpin1, Lpin2, Lpp, Lpxn, Lratd2, Lrba, Lrch3, Lrch4, Lrfn4, Lrguk, Lrif1, Lrmda, Lrp1, Lrp10, Lrp11, Lrp12, Lrp3,
Lrp4, Lrp6, Lrpap1, Lrpprc, Lrr1, Lrrc1, Lrrc10b, Lrrc14, Lrrc20, Lrrc24, Lrrc25, Lrrc27, Lrrc28, Lrrc3, Lrrc36, Lrrc3c, Lrrc4, Lrrc40, Lrrc41, Lrrc42, Lrrc45, Lrrc46, Lrrc47, Lrrc49, Lrrc51,
Lrrc56, Lrrc57, Lrrc58, Lrrc59, Lrrc61, Lrrc63, Lrrc66, Lrrc7, Lrrc73, Lrrc74b, Lrrc75a, Lrrc8a, Lrrc8b, Lrrc8c, Lrrc8d, Lrrcc1, Lrrfip1, Lrrfip2, Lrriq3, Lrrk1, Lrrk2, Lrrn2, Lrsam1, Lrwd1, Lsg1,
Lsm1, Lsm10, Lsm11, Lsm12, Lsm14a, Lsm14b, Lsm2, Lsm3, Lsm4, Lsm5, Lsm6, Lsm7, Lsm8, Lsp1, Lsr, Lss, Lst1, Lta4h, Ltbp1, Ltbp4, Ltbr, Ltk, Ltn1, LTO1, Ltv1,
Luc7l, Luc7l2, Luc7l3, Luzp1, Lxn, Ly6e, Ly6k, Ly86, Ly9, Ly96, Lyar, Lyl1, Lyn, Lypd1, Lypd5, Lypla1, Lypla2, Lyrm1, Lyrm2, Lyrm4, Lyrm7, Lyrm9, Lyset, Lysmd1, Lysmd2,
Lysmd3, Lyst, Lyz2, Lyzl4, Lyzl6, Lzic, Lztfl1, Lztr1, Lzts3, M6pr, Macf1, Macir, Maco1, Macrod1, Macrod2, Macroh2a1, Mad1l1, Mad2l1, Mad2l1bp, Mad2l2, Madcam1, Madd, Maea, Mael, Maf,
Maf1, Mafa, Mafb, Maff, Mafg, Mafk, Mageb3, Maged1, Mageh1, Magi1, Magi2, Magi3, Magoh, Magohb, Magt1, Maip1, Mak, Mak16, Malsu1, Malt1, Mamdc4, Maml1, Maml3, Mamstr, Man1a,
Man1a2, Man1b1, Man2a1, Man2a2, Man2b1, Man2b2, Man2c1, Manba, Manbal, Maneal, Manf, Mansc1, Map10, Map1a, Map1lc3a, Map1lc3b, Map1s, Map2, Map2k1, Map2k2, Map2k3, Map2k4, Map2k5, Map2k6, Map2k7,
Map3k1, Map3k10, Map3k11, Map3k12, Map3k14, Map3k15, Map3k2, Map3k20, Map3k3, Map3k4, Map3k5, Map3k7, Map3k8, Map3k9, Map4, Map4k1, Map4k2, Map4k3, Map4k4, Map4k5, Map6, Map7d1, Mapda, Mapk1, Mapk11,
Mapk13, Mapk14, Mapk1ip1, Mapk1ip1l, Mapk3, Mapk4, Mapk6, Mapk7, Mapk8, Mapk8ip2, Mapk8ip3, Mapk9, Mapkap1, Mapkapk2, Mapkapk3, Mapkapk5, Mapkbp1, Mapre1, Mapre2, Mapre3, Mapt, Marchf10, Marchf2, Marchf3, Marchf5,
Marchf6, Marchf7, Marchf8, Marchf9, Marcksl1, Marf1, Mark2, Mark3, Mark4, Mars1, Mars2, Marveld1, Marveld2, Maskbp3, Mast1, Mast2, Mast3, Mast4, Mastl, Mat2a, Mat2b, Matcap1, Matk, Matr3, Mau2,
Mavs, Max, Mbd2, Mbd3, Mbd4, Mbd5, Mbd6, Mbip, Mblac1, Mblac2, Mbnl1, Mboat1, Mboat2, Mboat7, Mbtd1, Mbtps1, Mbtps2, Mc1r, Mc5r, Mcat, Mcc, Mccc1, Mccc2, Mcee, Mcf2l,
Mcfd2, Mcl1, Mcm10, Mcm3, Mcm3ap, Mcm4, Mcm6, Mcm7, Mcm8, Mcmbp, Mcoln1, Mcph1, Mcrip1, Mcrip2, Mcrs1, Mctp1, Mcts1, Mcts2, Mcu, Mcur1, Mdc1, Mdfic, Mdga1, Mdh1, Mdh1b,
Mdh2, Mdm2, Mdm4, Mdn1, Mdp1, Me1, Me2, Mea1, Meaf6, Meak7, Mecp2, Mecr, Med1, Med10, Med11, Med12, Med12l, Med13, Med13l, Med14, Med15, Med16, Med17, Med18, Med19,
Med20, Med21, Med22, Med24, Med25, Med26, Med27, Med28, Med29, Med30, Med31, Med4, Med6, Med7, Med8, Med9, Mef2a, Mef2c, Mef2d, Megf8, Megf9, Mei4, Meig1, Meiob, Meiosin,
Meis1, Meis2, Meis3, Memo1, Men1, Mepce, Mertk, Mesd, Mest, Met, Metap1, Metap1d, Metap2, Metrn, Metrnl, Mettl1, Mettl13, Mettl14, Mettl15, Mettl16, Mettl17, Mettl18, Mettl2, Mettl21a, Mettl22,
Mettl23, Mettl25, Mettl25b, Mettl26, Mettl27, Mettl28, Mettl3, Mettl4, Mettl5, Mettl6, Mettl8, Mettl9, Mex3a, Mex3c, Mex3d, Mfap1a, Mfap1b, Mfap3, Mfap3l, Mff, Mfhas1, Mfn1, Mfn2, Mfng, Mfsd1,
Mfsd11, Mfsd12, Mfsd2a, Mfsd2b, Mfsd6l, Mfsd8, Mga, Mgat1, Mgat2, Mgat4a, Mgat4b, Mgat5, Mgat5b, Mgme1, Mgmt, Mgrn1, Mgst1, Mgst3, Mia2, Mia3, Mib1, Mib2, Mical2, Micall1, Micall2,
Micos10, Micos13, Micu1, Micu2, Mid1, Mid1ip1, Mideas, Midn, Mief1, Mief2, Mien1, Mier1, Mier3, Mif, Mif4gd, Miga1, Miga2, Miip, Milr1, Mims1, Mindy1, Mindy2, Mindy3, Mindy4, Mink1,
Minpp1, Mios, Mipep, Mipol1, Mis12, Mis18a, Mis18bp1, Misp, Misp3, Mitd1, Mitf, Mix23, Mki67, Mkks, Mkln1, Mknk1, Mknk2, Mkrn1, Mkrn2, Mkrn3, Mks1, Mkx, Mlec, Mlf1, Mlf2,
Mlh1, Mlh3, Mlkl, Mllt1, Mllt10, Mllt11, Mllt3, Mllt6, Mlst8, Mlx, Mlxip, Mlxipl, Mlycd, Mmaa, Mmab, Mmachc, Mmadhc, Mmd, Mmgt1, Mmgt2, Mmp11, Mmp14, Mmp17, Mmp25, Mmp27,
Mmp8, Mmp9, Mms19, Mms22l, Mmut, Mnat1, Mnd1, Mndal, Mnmip1, Mns1, Mnt, Moap1, Mob1a, Mob1b, Mob2, Mob3a, Mob3c, Mob4, Mocos, Mocs1, Mocs2, Mocs3, Mogat1, Mogs, Mok,
Mon1a, Mon1b, Mon2, Morc2a, Morc3, Morc4, Morf4l1, Morf4l2, Morn1, Morn2, Morn4, Morn5, Mosmo, Mospd1, Mospd3, Mov10, Mpc1, Mpc2, Mpdu1, Mpg, Mphosph10, Mphosph6, Mphosph8, Mphosph9, Mpi,
Mplkip, Mpnd, Mpp1, Mpp2, Mpp3, Mpp7, Mppe1, Mpped2, Mprip, Mpst, Mpv17, Mpv17l, Mpv17l2, Mpz, Mpzl1, Mpzl2, Mpzl3, Mr1, Mre11a, Mreg, Mrfap1, Mrgbp, Mri1, Mrm1, Mrm2,
Mrm3, Mrnip, Mroh1, Mroh8, Mrpl1, Mrpl10, Mrpl11, Mrpl12, Mrpl13, Mrpl14, Mrpl15, Mrpl16, Mrpl17, Mrpl18, Mrpl19, Mrpl2, Mrpl20, Mrpl21, Mrpl22, Mrpl23, Mrpl24, Mrpl27, Mrpl28, Mrpl3, Mrpl30
